# mosaic variegated aneuploidy

Organism: Homo sapiens
Source: DisGeNET, all sources
Class: Disease or Syndrome

Score 0.3 or more (1):
BUB1B

Score below 0.1, mostly text-mined (6):
CNTN3, CEP57, BUB1, GH1, BUB3, BLOC1S2

UMLS: C4733331
